# positive regulation of peptide hormone secretion (GO:0090277)

Organism: Mus musculus
Source: miEAA, GO Annotations indirect mature

microRNAs (1):
mmu-miR-122-5p
